Organism: Homo sapiens
Source: Gene Ontology annotations
Aspect: molecular function
Evidence codes: IBA biological aspect of ancestor; IDA direct assay; TAS traceable author statement

Genes annotated directly (3):
- SLC28A1 (solute carrier family 28 member 1): enables, TAS
- SLC28A2 (solute carrier family 28 member 2): enables, IDA (has target start location external side of plasma membrane; has target end location cytoplasmic side of plasma membrane; has input guanosine; has target start location external side of plasma membrane; has target end location cytoplasmic side of plasma membrane) PMID:10087507; TAS; IBA
- SLC28A3 (solute carrier family 28 member 3): enables, TAS

Further genes annotated to more specific terms (1):
SLC29A1

GO term: nucleoside:sodium symporter activity
Enables the transfer of a solute or solutes from one side of a membrane to the other according to the reaction: nucleoside(out) + Na+(out) = nucleoside(in) + Na+(in).
Identifier: GO:0005415
Parent terms: is a nucleoside transmembrane transporter activity; is a solute:sodium symporter activity
Child terms with annotated genes: pyrimidine- and adenosine-specific:sodium symporter activity (4)
